# CA1 Region Hippocampal

Organism: Rattus norvegicus
Source: miEAA, miRWalk Organs mature

microRNAs (1):
rno-miR-183-5p
